# eukaryotic translation initiation factor 4F complex

Organism: Caenorhabditis elegans
Source: Gene Ontology annotations
Aspect: cellular component
Evidence codes: IBA biological aspect of ancestor

The eukaryotic translation initiation factor 4F complex is composed of eIF4E, eIF4A and eIF4G; it is involved in the recognition of the mRNA cap, ATP-dependent unwinding of the 5'-terminal secondary structure and recruitment of the mRNA to the ribosome.

Genes annotated directly: part of, IBA (8):
inf-1 ife-3 ife-2 F57B9.3 ife-1 ife-5 ife-4 ifg-1

Identifier: GO:0016281
Synonyms: cytoplasmic cap-binding complex; eIF-4F
Parent terms: is a RNA cap binding complex; part of cytoplasm
